# artery development

Organism: Danio rerio
Source: Gene Ontology annotations
Aspect: biological process
Evidence codes: IGI genetic interaction; IMP mutant phenotype

The progression of the artery over time, from its initial formation to the mature structure. An artery is a blood vessel that carries blood away from the heart to a capillary bed.

Genes annotated directly (8):
- acvrl1 (activin A receptor like type 1): acts upstream of or within, IGI with RefSeq:NP_055297, ZFIN:ZDB-GENO-081009-3, ZFIN:ZDB-MRPHLNO-060317-4 PMID:23863480; IMP PMID:23863480
- bmp10l (bone morphogenetic protein 10, like): acts upstream of or within, IGI with ZFIN:ZDB-MRPHLNO-131001-3, ZFIN:ZDB-MRPHLNO-131003-7 PMID:23863480
- hey2 (hes related family bHLH transcription factor with YRPW motif 2): acts upstream of or within, IMP PMID:20549735
- nkx2-5 (NK2 homeobox 5): acts upstream of or within, IGI with tcf21 PMID:26255850
- notch1b (notch receptor 1b): acts upstream of or within, IMP PMID:24598161
- sox18 (SRY-box transcription factor 18): acts upstream of or within, IGI with ZFIN:ZDB-MRPHLNO-060626-6, ZFIN:ZDB-MRPHLNO-081022-1, ZFIN:ZDB-MRPHLNO-081022-2 PMID:23818617
- tcf21 (transcription factor 21): acts upstream of or within, IGI with nkx2-5 PMID:26255850
- tspan18a (tetraspanin 18a): acts upstream of or within, IMP PMID:32694189

Further genes annotated to more specific terms (16):
amotl2a, amotl2b, cdkn1a, dlc, gata2a, kdrl, kmt2d, meis1b, myo6a, notch1a, pard3ab, ptprjb.1, sema3aa, smo, tal1, vegfaa

Identifier: GO:0060840
Parent terms: is a blood vessel development
Child terms with annotated genes: aorta development (11); artery morphogenesis (15)
